Disease: geleophysic dysplasia 3
Species: Danio rerio
Database: Alliance of Genome Resources disease annotations
Description: A geleophysic dysplasia that has material basis in heterozygous mutation in the LTBP3 gene on chromosome 11q13.1.
Identifier: DOID:0111727
Synonyms: GPHYSD3
Parent terms: is a autosomal dominant disease; is a geleophysic dysplasia
Evidence codes: IEA electronic annotation

Associated genes (1):
- ltbp3 (latent transforming growth factor beta binding protein 3): implicated via orthology, IEA based on LTBP3 (Hsa)
